Disease: autosomal recessive intellectual developmental disorder 43
Species: Rattus norvegicus
Database: Rat Genome Database disease ontology annotations
Description: An autosomal recessive intellectual developmental disorder that is characterized by impaired intellectual development, poor language skills, short stature, and dysmorphic features and that has material basis in homozygous mutation in the KIAA1033 gene (WASHC4) on chromosome 12q23. Some patients may have significant motor delays.
Identifier: DOID:0081207
Synonyms: INTELLECTUAL DISABILITY, AUTOSOMAL RECESSIVE 43; Mental Retardation, Autosomal Recessive 43; MRT43; WASHC4-RELATED CONDITION
Parent terms: is a autosomal recessive intellectual developmental disorder
Evidence codes: ISO sequence orthology

Genes annotated directly (1):
- Washc4 (WASH complex subunit 4): ISO from OMIM; ISO from ClinVar PMID:25741868
